Set: cytosolic large ribosomal subunit
Species: Homo sapiens
Database: Harmonizome dataset COMPARTMENTS Text-mining Protein Localization Evidence Scores
Description: The large subunit of a ribosome located in the cytosol. (Gene Ontology, GO_0022625)
Set type: cellular component
Association: protein-cellular component associations from automated text-mining of biomedical literature
Measurement: association by text-mining

Genes (147):
NMD3, LAS1L, EIF6, RPL24, EIF5, EIF5B, MRPL13, RPL7, EBNA1BP2, MDN1, SBDS, RPL10A, RPL13A, TEX10, CHAF1B, ZNF185, RPL10AP3, WDR18, RSL24D1, RPL4, NSA2, RPL10, SPATS2L, BOP1, RPL11,
LTO1, EEF2, SKIC2, RPL14, RPL29, RPL15, RPL3, EIF3G, PES1, RPL18A, SLC7A10, RPL23, ETF1, GTPBP4, SENP3, GNAI1, SECISBP2, SURF2, FXR1, RPL36A, FXR2, UBA52, EEF1A1, ABCE1, RPL5,
RPS18P12, NXT1, RPL39, RPS18, RPL12, DNAJC3, DEFA1B, WDR12, RPL36AL, DEFA1, RPL35, PELP1, RPL13, IGHMBP2, NOL9, EIF4B, LGTN, RPL8, MRM2, RPL7P32, EIF1AY, RPL36, EIF4H, XPO1, RPL37,
DDX17, DDX47, RPL22, EIF1AX, EPRS1, RPL32, NXF1, RPL27A, DDX56, APBA1, SNRNP200, TST, RPS20, CLCN6, EME1, RPL9, RPL6, KRIT1, SYNCRIP, FTSJ1, RPL26, RPL35A, DDX19B, UBA2, RPL19,
EIF4G1, SELENOS, SLC27A4, RPL7A, EXOSC4, FMR1, TRIM25, IFNG, SLC2A5, EIF2AK1, RPS13, EIF2S1, AQP9, RNASEH2A, SLC38A2, DDX5, SLC9A6, RPS5, PHEX, RPL27, NT5C2, SLC16A1, EIF5A, DDX6, EFS,
CSN1S1, RPS12, RPS2, NLE1, ACTB, SDHA, HMBS, CP, RPS6, SLC25A20, PIN1, DDX21, HNMT, ACTG1, FBN2, AGO1, LOX, LSG1, EIF4E, MPIG6B, CD3D, SUMO1
